cysteine-type endopeptidase activity
Drosophila melanogaster, Gene Ontology annotations

Catalysis of the hydrolysis of internal, alpha-peptide bonds in a polypeptide chain by a mechanism in which the sulfhydryl group of a cysteine residue at the active center acts as a nucleophile.

Identifier: GO:0004197
Synonyms: thiol endopeptidase activity
Parent terms: is a endopeptidase activity; is a cysteine-type peptidase activity
Child terms with annotated genes: GPI-anchor transamidase activity (1); calcium-dependent cysteine-type endopeptidase activity (3); ubiquitin-like protein-specific endopeptidase activity (2)
Aspect: molecular function
Evidence codes: IBA biological aspect of ancestor; IDA direct assay; IEA electronic annotation; IGI genetic interaction; IMP mutant phenotype; ISS sequence or structural similarity; TAS traceable author statement

Genes annotated directly (18):
- Atg4a (Autophagy-related 4a): enables, ISS; IBA
- Atg4b (Autophagy-related 4b): enables, ISS; IBA
- CtsB (Cathepsin B): enables, IDA PMID:22150223; IDA PMID:23349821; IEA; IBA
- CtsF (Cathepsin F): enables, IEA; ISS; IBA
- CtsK1 (Cathepsin K1): enables, IDA (has input psh) PMID:29452635; IDA (has input psh; part of Toll receptor ligand protein activation cascade) PMID:39819219; IBA; IEA
- CtsK2 (Cathepsin K2): enables, IBA; IEA
- CtsL1 (Cathepsin L1): enables, IDA PMID:22150223; IEA; IBA
- CtsL2 (Cathepsin L2): enables, IBA; IEA
- CtsL3 (Cathepsin L3): enables, IEA; IBA
- CtsL4 (Cathepsin L4): enables, IEA; IBA
- Damm (Death associated molecule related to Mch2 caspase): enables, IDA PMID:11337486; IEA; IBA; ISS PMID:11337486
- Dcp-1 (Death caspase-1): enables, IDA PMID:10481910; IDA (has input Dif; part of negative regulation of Toll signaling pathway) PMID:36002459; IDA PMID:8999799; IMP PMID:9422696; 2 more
- Decay (Death executioner caspase related to Apopain/Yama): enables, IDA PMID:10521468; IEA; IBA; ISS PMID:10521468
- Dredd (Death related ced-3/Nedd2-like caspase): enables, TAS PMID:10511707; TAS PMID:11139276; TAS PMID:11178240; TAS PMID:12547518; 5 more
- Drice (Death related ICE-like caspase): enables, IDA PMID:15107838; IDA PMID:16222340; IDA PMID:18166655; IDA PMID:23940367; 4 more
- Dronc (Death regulator Nedd2-like caspase): enables, IDA PMID:10200258; IDA PMID:10675329; IMP PMID:10984473; IDA PMID:15107838; 5 more
- Sse (Separase): enables, IGI with uno (has input uno; part of achiasmate meiosis I; part of male meiosis I) PMID:33001976; IEA; ISS
- Strica (Ser/Thr-rich caspase): enables, TAS PMID:11139276; IEA; IBA

Genes annotated directly: enables, IEA (6):
CalpA, CalpB, CG13423, CG1440, sol, Swim

Complexes and other annotated entities (1):
- Apoptosome: enables, IDA PMID:25644603

Further genes annotated to more specific terms (3):
PIG-K, pira, velo
